PMC2358943 F1
Homo sapiens, Enrichr library PFOCR Pathways 2023

Study: PMC2358943
Set type: genes read from a pathway figure of a published paper
Resource: https://pfocr.wikipathways.org/

Genes (9):
MTOR, PDK1, PTEN, TSC2, MALT1, PI3, TEC, BCL10, TSC1
